Organism: Drosophila melanogaster
Source: Gene Ontology annotations
Aspect: molecular function
Evidence codes: IBA biological aspect of ancestor; IDA direct assay; IEA electronic annotation; ISS sequence or structural similarity

Genes annotated directly (2):
- Cds (CDP-diacylglycerol synthase): enables, IDA PMID:17151285; IEA; IBA; ISS PMID:7816135
- CG33331 (uncharacterized protein): enables, IEA; ISS; IBA

GO term: phosphatidate cytidylyltransferase activity
Catalysis of the reaction: CTP + phosphatidate = diphosphate + CDP-diacylglycerol.
Identifier: GO:0004605
Synonyms: CDP-diacylglycerol synthase activity; CDP-diglyceride diphosphorylase activity; CDP-diglyceride pyrophosphorylase activity; CDP-diglyceride synthase activity
Parent terms: is a cytidylyltransferase activity
